GO term: RNA strand annealing activity
Species: Candida parapsilosis CDC317
Database: Gene Ontology annotations
Description: An activity that facilitates the formation of a complementary double-stranded RNA molecule.
Identifier: GO:0033592
Parent terms: is a single-stranded RNA binding; is a catalytic activity, acting on RNA; is a annealing activity
Aspect: molecular function
Evidence codes: IEA electronic annotation

Genes annotated directly (1):
- TIF11 (Tif11p): enables, IEA
